prmt8b
Danio rerio, FishEnrichr library GO Biological Process 2018

Set type: genes annotated to a Gene Ontology biological process

Genes (46):
tfap2a thrb prdm9 thraa nr1d2a zbtb21 znf513a ptcd2 fli1rs carm1 fev si:ch211-269m15 pax6b si:ch73-63e15 pogza ascl1a nlk2 nod2 hif1ab pspc1 foxi1 klf1 znf142 sox4b rest
usp13 kdm3b sap130b suz12a iws1 lef1 znf827 sox11a suz12b hif1al prdm5 sox4a sap130a nlk1 gata6 nup107 si:ch211-261d7 sox11b myod1 yy1a znf143a
